GW810372X
Homo sapiens, DSigDB

Evidence: kinase inhibitor profiling, GSK panel

Targets (2):
- HIPK1 (homeodomain interacting protein kinase 1): 8.32% of control activity at 1uM
- CLK2 (CDC like kinase 2): 4.64% of control activity at 0.1uM; 1.65% of control activity at 1uM
